Disease: Stargardt disease 4
Species: Xenopus laevis
Database: Alliance of Genome Resources disease annotations
Description: A stargardt disease that is characterized by decreased central vision, atrophy of the macula and underlying retinal pigment epithelium, and frequent presence of prominent flecks in the posterior pole of the retina and has material basis in heterozygous mutation in the prominin-1 gene on chromosome 4p15.
Identifier: DOID:0061239
Synonyms: STGD4
Parent terms: is a Stargardt disease
Evidence codes: IEA electronic annotation

Associated genes (1):
- prom1.L (prominin 1 L homeolog): implicated via orthology, IEA based on PROM1 (Hsa)
